# DNA-(abasic site) binding (GO:0140431)

Organism: Homo sapiens
Source: miEAA, GO Annotations indirect mature

microRNAs (53):
- hsa-miR-100-5p
- hsa-miR-1197
- hsa-miR-1226-5p
- hsa-miR-1245a
- hsa-miR-128-3p
- hsa-miR-1293
- hsa-miR-135a-3p
- hsa-miR-17-5p
- hsa-miR-185-5p
- hsa-miR-1914-3p
- hsa-miR-1915-3p
- hsa-miR-216a-3p
- hsa-miR-27a-3p
- hsa-miR-27a-5p
- hsa-miR-27b-3p
- hsa-miR-2909
- hsa-miR-3155a
- hsa-miR-3155b
- hsa-miR-3184-5p
- hsa-miR-331-5p
- hsa-miR-3609
- hsa-miR-3681-3p
- hsa-miR-3973
- hsa-miR-423-5p
- hsa-miR-4278
- hsa-miR-4483
- hsa-miR-4651
- hsa-miR-4678
- hsa-miR-4726-3p
- hsa-miR-484
- hsa-miR-5194
- hsa-miR-520g-3p
- hsa-miR-520h
- hsa-miR-548ah-5p
- hsa-miR-597-5p
- hsa-miR-608
- hsa-miR-6734-5p
- hsa-miR-6738-5p
- hsa-miR-6764-5p
- hsa-miR-6782-5p
- hsa-miR-6789-5p
- hsa-miR-6805-5p
- hsa-miR-6824-5p
- hsa-miR-6834-5p
- hsa-miR-6840-3p
- hsa-miR-6846-5p
- hsa-miR-6848-5p
- hsa-miR-6890-3p
- hsa-miR-7977
- hsa-miR-8062
- hsa-miR-8079
- hsa-miR-935
- hsa-miR-99a-5p
